Organism: Homo sapiens
Source: Harmonizome dataset COSMIC Cell Line Gene Mutation Profiles
Set type: cell line
Association: gene-cell line associations by mutation of gene in cell line
Measurement: gene mutation by data aggregation

Genes (266):
ABCA13 ABCC5 ACBD4 ACSL1 ACTG2 ADAD2 ADAMTS18 ADGRA2 AFF1 AKAP11 AKNA ALG14 AMDHD2 AMN1 ANAPC5 ANGPTL3 ANGPTL6 ANKMY1 ANKRD12 ANKRD20A4P ANKZF1 APOL6 ARHGAP15 AUP1 AXIN2
BCL9L BICRA BLTP1 BTBD7 BTN2A2 CABIN1 CAPRIN1 CATSPER1 CBX6 CCDC160 CCDC17 CCDC88C CD22 CDH8 CDK17 CDSN CELA2A CELSR2 CEMP1 CEP170 CEP250 CEP350 CERS5 CFLAR CGNL1
CHD1L CHD3 CHRNB3 CHTOP CLRN1 CMTM2 CNGB3 COL11A1 CSGALNACT1 CTTNBP2 CTU2 D2HGDH DCHS1 DGAT1 DISP1 DMAP1 DMGDH DNAJC16 DNMBP DOK1 DPYS ENPP2 FASN FBF1 FBXL16
FBXO11 FIGNL1 FLG2 FMN2 FNDC3A FOXD4L1 FRMD3 FRY FSIP1 FUT6 GAL3ST1 GBA2 GGCX GJB7 GNRHR2 GPC4 HAP1 HCLS1 HHLA2 HOXD11 HYDIN IZUMO4 KCNJ8 KDM2B KIAA1671
KIAA2013 KLHL33 KNG1 KRT82 KRTAP21-1 LAMA2 LBX2 LIPJ LRP1B LRP2 MACF1 MAGEA3 MAGEE2 MAT2A MCCC1 MCF2 MED22 MED4 MEPCE MITF MR1 MRPL48 MSTO1 MTBP MTUS2
MUC15 MUC4 MYOM2 MYRIP NAPB NBEAL2 NBR1 NCAM1 NCF4 NEFM NFKBID NIPAL4 NOTCH1 NR2C1 NSUN5P2 OBSCN OGFOD1 OGN OLFML2A OPTC OR2B2 OR4N2 ORM2 OTOGL OVCH2
OVOL1 PADI4 PALMD PAPLN PARP12 PCDHGC3 PDPR PDZD7 PIK3C2G PLEC PLEKHM2 POM121 POTEH POTEI PPID PPP2R3A PRAMEF2 PRDM6 PREX1 PREX2 PRG4 PTCH2 PTPN21 PYGO1 RAI1
RASA1 RBM12B REV3L RGS20 ROCK2 ROPN1B RTEL1 S100A7A SAMD14 SETD4 SGO2 SHPRH SHROOM1 SI SIPA1L1 SLC25A28 SLC26A11 SLC32A1 SLC39A14 SLC45A1 SLC4A3 SLCO1A2 SLIT3 SMG1 SMOC1
SMTNL2 SON SPARCL1 SPATA18 SPATA31A6 SPTBN5 SSC4D SSC5D SSNA1 STAB2 STK32B SULF1 SUPV3L1 SUSD3 SYCP2 SYT15 TAOK1 TAS2R14 TBC1D23 TBC1D8 TESPA1 THBS2 TM2D1 TMEM126B TMEM132D
TMEM37 TNS4 TP53 TP53INP1 TPR TPTE TRHDE TRIM39 TRIM64C TRPM1 TSGA10IP TST UBA1 ULK2 UNC13A UNC13D VCAN VPS13C VWA5B2 WDR41 WNK4 WRAP73 WSCD2 XYLT1 ZBTB40
ZC3H18 ZEB1 ZFHX3 ZFPM2 ZFYVE28 ZNF175 ZNF454 ZNF544 ZNF573 ZNF579 ZNF676 ZNF684 ZNF710 ZNF805 ZNF880 ZNF99

Gene list: ARH-77
Human plasma cell leukemia cell line, established from the peripheral blood of a 33-year-old woman with IgG plasma cell leukemia; cell line is widely used as model for multiple myeloma/plasma cell leukemia, but cells are clearly EBV+ indicating that ARH-77 might be rather a normal B-lymphoblastoid cell line than a tumor cell line. (BRENDA Tissue and Enzyme Source Ontology, BTO_0002992)
